Set: superficial part of arcuate nucleus
Species: Mus musculus
Database: Enrichr library Allen Brain Atlas
Set type: genes expressed above or below the brain average in a brain structure
Resource: http://www.brain-map.org/

Up-regulated or higher (301):
Abca13, Abcb7, Abhd16a, Accs, Acer3, Actrt2, Adgrv1, Adi1, Afm, Agrp, Aimp2, APOBEC3B, Arhgap36, Arl6, Art5, Asb4, Atf3, Atf7, Atp10a, Baz2b, Birc5, Bsx, Bub1, C11ORF84, C11ORF91,
C14ORF180, C19ORF43, C2ORF68, C9ORF114, Calr3, Canx, Cartpt, Ccdc15, Ccnb1, Cd63, Cd80, Cd9, Cdc25c, Cdhr2, Cenpo, Cfd, Cflar, Chga, Chrdl1, Chst7, Cited1, Clcc1, Clec12a, Clec4a2, Clic1,
Cnga2, Cnn1, Col4a3, Col5a2, Col6a2, Cpa1, Cpa5, Cst7, Csta1, Cul7, Cyp1a1, Cyp26a1, CYP4F22, Dcbld1, Derl2, Dlx1, Dmwd, Dnajb12, Dnd1, Dnm2, Dock7, Dpm3, Duoxa1, Dync2i1, Ebf2,
Efna5, Egf, Enkur, Epcam, Ephb3, Ephb4, Ephx1, Eppin, Exosc10, F8, Fads1, Fam178b, Fbxo8, Fcer1g, Fmo1, Folr2, Foxj3, Frrs1, Frzb, Fscn2, Fzd10, Gabrq, Gc, Gdpd2, Ghrhr,
Gnao1, Gnas, Gnaz, Gng4, Golph3l, Gpr101, Gpr22, Gpr35, Gpx3, Greb1, Grin2d, Grtp1, Gucy2c, Hadh, Hes7, Hook3, Hoxd10, Il13ra1, Il17rc, Il20rb, Inmt, Insl5, Ints8, Isg15, Isl1,
Itgb5, Itgb7, Itln1, Kcne4, Kctd9, Kdm4b, KIAA1407, Kif18a, Klf4, Krt17, Krt84, Lad1, LOC102723899, Lox, Lrp5, Lrriq4, Lrtm1, Lsm12, Lypd3, Lztfl1, Mael, Mafk, Mageb16, Magel2, Mctp1,
Me2, Miox, Mmp15, Mpo, Mrgprd, Msi1, Msto1, Mtmr10, Mtrf1l, Myom3, N4bp2, NAT6, Nipal1, Nipsnap3a, Nle1, Nmu, Noto, Npr2, Nudcd2, Nuf2, Nup210, Nup43, Odad1, Opn1mw, Opn4,
Or4d6, Or9q1, Otp, P3h1, Parp12, Parp8, Pcsk1n, Pdilt, Peli3, Phtf2, Pkig, Pla2g6, Plac1, Plac8l1, Plagl1, Plekho2, Plxnb2, Plxnc1, Polq, Polr2k, Pomc, Popdc1, Pou2af1, Pou2f1, Ppm1m,
Psmg2, Ptafr, Ptpro, Ptx4, Rabl2, Ralgps2, Rassf6, Rbm11, Rcan1, Reg3g, Rfc3, Rin2, Ripk3, Rnase9, Rnf135, Rnf139, Rpl12, Rpl37, Rpl37a, Rpl7l1, Rps6ka6, Rras2, Rsu1, Rufy4, S100a6,
Scarf1, Scnn1a, Sdc2, Sdc4, Sebox, Sec61g, Sgpp1, Sh3tc2, Shisa2, Shroom1, Sla2, Slc10a2, Slc15a2, Slc25a43, Slc2a10, Slc33a2, Slc5a11, Slc5a12, Slc5a3, Slc6a6, Slit2, Smc1b, Snapc2, Snrpd3, Sox11,
Sox14, Spats1, Ssbp4, Sst, Surf4, Sytl4, Tapbpl, Terf1, Tex22, Tex9, Thsd1, Tigd3, Timp3, Tle2, Tm9sf4, Tmc6, Tmem160, Tmem176b, Tmem67, Tmprss11d, Tns3, Tnxb, Top3a, Traf5, Trp53rkb,
Ttc4, Ttll9, Tut1, Tut4, Ubxn2a, Ucp2, Ugp2, Unc5d, Usp21, Utf1, Uts2, Vil1, Vma22, Washc1, Wdr81, Wif1, Xbp1, Yju2, Zbp1, Zc3h12d, Zfand2b, Zfp551, Zfp580, Zkscan14, ZNF205,
Zpbp

Down-regulated or lower (300):
Abcf2 Abi1 Aco2 Acsl3 Acta2 Actr1a Adamts16 Adgrg1 Ak1 Akt3 Angptl1 Angptl6 Ank Arf1 Dok1 Asap2 Atl3 Atp2b2 Atp5f1d Atxn2 Borcs8 Brms1l Btf3l4 C14ORF93 C15ORF59
C17ORF64 C17ORF75 C17ORF99 C1ORF131 C1ORF68 C5ORF49 C6ORF222 C7ORF43 Cadm4 Capn7 Carf Ccdc124 Ccnt2 Cd248 Cdc27 Cdc50b Cdk8 Cip2a Clmn Clpp Cmas Cnnm2 Col1a2 Copz2 Cplx1
Ctsb Cttnbp2nl Cul3 Cwc22 Cxxc1 Ddx17 Ddx24 Ddx52 Depdc1b Dip2b Dnaja2 Dnajc15 Dnajc8 Dnm1l Dnttip2 Dpp6 Dusp23 Dync1h1 Dync2li1 Edf1 Ednra Eeig1 Eid2 Eif3h Elavl3
Enpp6 Eogt Epas1 Epha5 Erc2 Ercc1 Etv1 Ezh2 Faim2 Fam135a Fanca Fastk Fbxl20 Fgfr2 Flvcr2 Flywch1 Fnbp1 Fndc5 Foxd2 Frs2 Fxr1 Gadd45gip1 Gcnt3 Gdap2 Glul
Cycs Golga1 Gpatch1 Gphb5 Gspt1 Gstk1 Hagh Haus5 Hcfc1r1 Herc3 Higd2a Hps3 Hr Hs6st1 Hspd1 Ift70b Igdcc3 Ing1 Inpp5j Insr Ints1 Klf13 Klhdc10 Klhl11 Klhl38
Krt12 Krt71 Letm1 LOC100129520 Luc7l2 Magee1 Map1lc3b Lpcat4 Mindy3 Mmgt1 Mrpl17 Mrpl21 Mrpl58 Mrs2 Mrtfb Myh14 Naa50 Nap1l5 Nat9 Ncdn Ndufa9 Ndufb10 Nefh Nek6 Nek9
Neo1 Neu1 Nfe2l1 Nfkbid Nhej1 Nipa1 Nod2 Nrip3 Nt5e Nudt2 Oca2 Olig2 Opa1 OR2T8 P2ry13 Paf1 Paqr4 Pard6a Pcdhb15 Pex5l Phf10 Phyhipl Pias4 Pigq Pitx1
Pak1 Pla2g4e Pld4 Plekhb2 Plekhh1 Plp1 Poli Polr3g Popdc3 Ppib Ppm1a Ppp1r14a Ppp1r1b Ppp1r9b Ppp2cb Ppp2r3a Ppp2r5e Ppp6r3 Pptc7 Praf2 Cap1 Psmb11 Psmc1 Psmd6 Lars1
Ptprm Purg Pwwp2a Pygb Rab3a Rad23a Rad51c Rap1gap Rapgef3 Rassf3 Rbm15b Rbm3 Rce1 Relch Rhob Ripor1 Rmi1 Rnf122 Rpgrip1 Rtn3 Sack1d Sec11c Serpine2 Sgk1 Sgk2
Sh3bp1 Sin3b Slc39a4 Slc44a1 Slc6a17 Smarca5 Smg1 Snap25 Snapc4 Snx27 Snx7 Sparcl1 Spata6 Spin1 Srm Srpk1 St13 Stam Star Stmn2 Strbp Surf1 Taldo1 Taok3 Tatdn1
Tbc1d15 Tbc1d30 Tbc1d5 Tfam Them4 Thy1 Timm22 Tinf2 Tln2 Tmed7 Tmem14a Tmem151a Tmem25 Tmem26 Tmem81 Tmtc2 Tmx4 Tnks Tpmt Tpr Trappc3 Trim65 Trnp1 Tshz1 Tuba1a
Tulp1 Txndc16 Ube2j1 Ugcg Unkl Ush2a Usp31 Vldlr Vwc2l Wdr38 Wdr7 Xab2 Xpo6 Xrn2 Ykt6 Ythdc2 Ywhag Ywhah Ywhaq Zdhhc9 Zmat4 ZNF502 ZNF707 Zswim2 Zwilch
